pulmonary myocardium development
Homo sapiens, Gene Ontology annotations

The progression of the pulmonary myocardium over time, from its initial formation to the mature structure. The pulmonary myocardium is the myocardial tissue present in the pulmonary vein.

Identifier: GO:0003350
Parent terms: is a striated muscle tissue development; part of venous blood vessel development
Aspect: biological process
Evidence codes: IEA electronic annotation

Genes annotated directly (1):
- SEMA3C (semaphorin 3C): involved in, IEA
